leukocyte aggregation
Homo sapiens, miEAA, miRPathDB GO Biological process mature

microRNAs (2):
- hsa-miR-204-5p
- hsa-miR-214-3p
